Organism: Bos taurus
Source: Gene Ontology annotations
Aspect: molecular function
Evidence codes: IEA electronic annotation; ISS sequence or structural similarity

Genes annotated directly (3):
- CBR3 (carbonyl reductase 3): enables, IEA
- CBR1 (carbonyl reductase 1): enables, IEA; ISS
- MGC127133 (20-beta-hydroxysteroid dehydrogenase-like): enables, IEA

GO term: 15-hydroxyprostaglandin-D dehydrogenase (NADP+) activity
Catalysis of the reaction: NADP+ + (5Z,13E)-(15S)-9-alpha,15-dihydroxy-11-oxoprosta-5,13-dienoate = NADPH + H+ + (5Z,13E)-9-alpha-hydroxy-11,15-dioxoprosta-5,13-dienoate.
Identifier: GO:0047020
Parent terms: is a oxidoreductase activity, acting on the CH-OH group of donors, NAD or NADP as acceptor
